Compound: luteolin
Species: Homo sapiens
Database: DSigDB
Evidence: text mining of abstracts

Genes named with it (53):
- MTOR (mechanistic target of rapamycin kinase): PMID 23570274, 24093755, 23688533, 24397958, 20469635
- AKR1B1 (aldo-keto reductase family 1 member B): PMID 20607492, 24308003, 23683835, 22953872, 23944032, 21780100
- HMOX1 (heme oxygenase 1): PMID 21584231, 20302373, 20302373, 24642087, 22626874, 24361407
- IGFBP1 (insulin like growth factor binding protein 1): PMID 23630137, 23333558, 22269172, 22799344, 24074002
- EPHB2 (EPH receptor B2): PMID 23554829, 23333558, 19610032, 22073986, 21679050, 20302373
- CDH2 (cadherin 2): PMID 24140887, 22552526, 22552526, 22983392, 22983392, 21752154
- ISYNA1 (inositol-3-phosphate synthase 1): PMID 20860968, 24991108, 22203870, 22525859, 23880066, 20571914
- LDHA (lactate dehydrogenase A): PMID 21723277, 20617692, 19830654, 21121258, 23543260, 20932762
- PPARG (peroxisome proliferator activated receptor gamma): PMID 24433500, 22825765, 23648354, 24789933, 24955889, 22284780
- CCNE2 (cyclin E2): PMID 23790951, 23790951, 19837161, 23675277, 20558290
- VEGFA (vascular endothelial growth factor A): PMID 22559745, 23648354, 23648354, 23099493, 21244751, 24587411
- CBX8 (chromobox 8): PMID 24971999, 19837161, 21780100, 21780100, 23300633, 23675277
- ACKR5 (atypical chemokine receptor 5): PMID 21121258, 22990457, 21443976, 21443976, 19954946, 23418608
- NFKB1 (nuclear factor kappa B subunit 1): PMID 22803372, 20134255, 20458747, 22284780, 20110898
- MAPK3 (mitogen-activated protein kinase 3): PMID 23554829, 22226506, 22226506, 22269172, 22799344, 24901319
- ATP8A2 (ATPase phospholipid transporting 8A2): PMID 23831684, 19960424, 20553912, 22272282, 21889534, 21694462
- IL6 (interleukin 6): PMID 22522122, 23995356, 23839113, 23839113, 24223056, 23004935
- ACHE (acetylcholinesterase (Yt blood group)): PMID 24591739, 23524312, 22226506, 22978219, 20030514, 23651687
- STAT3 (signal transducer and activator of transcription 3): PMID 23145121, 22522122, 24998588, 24525192, 24530290, 20153296
- OPTN (optineurin): PMID 23782102, 23533479, 23533479, 22391103, 23933110, 23933110
- GPX1 (glutathione peroxidase 1): PMID 22198607, 21954333, 23019878, 24642087, 20626061
- PCNA (proliferating cell nuclear antigen): PMID 20013030, 24971999, 24146961, 20215519, 19576743, 22926442
- BBS9 (Bardet-Biedl syndrome 9): PMID 24316522, 23421076, 21761731, 24984459, 24907544, 23891214
- CASP3 (caspase 3): PMID 21881237, 21074525, 19610032, 24477342, 22825765, 22428236
- NSG1 (neuronal vesicle trafficking associated 1): PMID 22749133, 24354186, 19576743, 22926442, 24846311, 23675277
- CYP2C8 (cytochrome P450 family 2 subfamily C member 8): PMID 23386290, 22307090, 22749133, 21741436, 20930378, 20930378
- INS (insulin): PMID 20655656, 21081149, 22843013, 23598921, 22391103, 19954946
- MMP9 (matrix metallopeptidase 9): PMID 21679050, 22494633, 21752154, 23648354, 23648354, 23991004
- IRF6 (interferon regulatory factor 6): PMID 20860968, 20562902, 22506402, 21899269, 23840918
- AURKB (aurora kinase B): PMID 23411073, 23411073, 20302373, 20215519, 22864849, 23300633
- PTK2B (protein tyrosine kinase 2 beta): PMID 21934351, 20079823, 22626874, 20685402, 24029250, 24795772
- HEBP1 (heme binding protein 1): PMID 22249489, 24602443, 25040994, 25040994, 24747074, 24747074
- TP53 (tumor protein p53): PMID 23035972, 20826787, 20817674, 23317200, 24494074, 24376816
- ROS1 (ROS proto-oncogene 1, receptor tyrosine kinase): PMID 21368720, 21190830, 20932762, 21782929, 21112745, 22274814
- ABCA1 (ATP binding cassette subfamily A member 1): PMID 19610032, 22803372, 22222766, 21601631, 24901319, 24901319
- BCL2 (BCL2 apoptosis regulator): PMID 20463691, 21723277, 24129732, 22696246, 22825765, 22428236
- TAOK1 (TAO kinase 1): PMID 21076936, 22803372, 21081149, 21443976, 23840918, 23871783
- SLC7A1 (solute carrier family 7 member 1): PMID 22413035, 21190830, 22696246, 22198607, 23608325, 23760008
- DDR2 (discoidin domain receptor tyrosine kinase 2): PMID 20617692, 24333668, 22432030, 23675277, 20558290, 20558290
- CBL (Cbl proto-oncogene): PMID 23181522, 23261878, 24789933, 22391103, 19954946, 20878708
- CYCS (cytochrome c, somatic): PMID 19830654, 21899269, 21782929, 21762691, 23871783, 24789165
- LCN1 (lipocalin 1): PMID 21046735, 21049617, 21640336, 22902823, 21837249, 24093755
- SOD1 (superoxide dismutase 1): PMID 21368720, 22696246, 24726243, 23543260, 22666289
- MMP1 (matrix metallopeptidase 1): PMID 23004935, 21112745, 25009705, 23551430, 23551430
- TNF (tumor necrosis factor): PMID 23782102, 22198607, 22203870, 22080993, 22080993, 21631167
- TLR4 (toll like receptor 4): PMID 22377454, 23851253, 23851253, 23851253, 22506402, 21631512
- XDH (xanthine dehydrogenase): PMID 23993547, 24477256, 24861872, 23534413, 21656419, 21144719
- NFKB2 (nuclear factor kappa B subunit 2): PMID 20074346, 21631167, 20215519, 23770416, 21792893, 21309717
- ESR1 (estrogen receptor 1): PMID 23878590, 22369068, 23065001, 22926442, 24098354
- RNASEH2A (ribonuclease H2 subunit A): PMID 21899269, 24321097, 24820279, 20215519, 21112745, 21112745
- POLD4 (DNA polymerase delta 4, accessory subunit): PMID 23333558, 24602443, 19610032, 22073986, 20553912, 23839113
- IDE (insulin degrading enzyme): PMID 20013030, 21443429, 21139228, 20655656, 23871783
- BCL2L1 (BCL2 like 1): PMID 23333558, 22428236, 24074002, 24146961, 22926442, 24789165
